ZNF445 (zinc finger protein 445)
Homo sapiens, ChEA3 tissue library, lung

Content: genes co-expressed with the factor in samples of this tissue

Co-expressed genes (300):
WTIP RPS6KA5 CCDC125 CYSLTR1 ZNF519 ACOT11 CCDC122 KCNB1 ASB3 ADAMTSL3 ZSCAN30 TMEM212 ABCC9 UNC80 SULT1B1 CLN5 ZNF471 PCDHA4 KPNA5 KIAA1328 MYLK3 ZC3H11D FAM228B SLC35E3 AL023806.1
INTU OPHN1 TMEM182 CYB5R5 MTRFR ERVW-1 ZNF562 CFAP69 FAM241A MIPOL1 C15orf40 RP11-10O17.1 HTN1 GADL1 BLOC1S6 FAM221A ATP9B MCF2L2 C4orf36 PGM5P2 TBC1D8B RASEF CFAP54 TMEM45A DPY19L2P2
FSIP2 APOL4 ZNF37BP EYS TBC1D32 ZNF493 PEAK1 RDH16 STK33 HERC2P8 C4BPB NEGR1 HERC2P5 GNRHR2 ODF2L RP11-153M7.3 L2HGDH PARP15 MGAT4C FRK RGMA ORC4 WDPCP METTL21A ZNF670-ZNF695
NOPCHAP1 CYB5R4 CYP3A5 MYORG FTO INO80C C2CD3 LDHAL6CP RP11-536C10.3 REXO1L1P RP11-308D16.2 CECR7 ALG11 GSG1 POTEC RP11-192H23.4 ABCA9 CCDC30 LRRTM4 RP11-307A17.2 NEDD4 EFCAB6 BBS5 CCDC169 MED9
NIBAN3 TCTN1 ACSM2A RP11-749H20.3 FGF13 MAB21L3 CYP46A1 SPTLC3 RP1-76C18.1 GLIPR1L2 ATP10B KLHL33 SCART1 RPAP2 B4GALNT2 CRYBB2P1 HELB AC008072.1 XKR9 SRD5A1 EFCAB3 SHC4 MTO1 ATXN3 MROH7
AGO3 ASPA ZNF793 LINC02898 FBXO15 LCLAT1 EPPIN ZNF788P OR4A14P PPIP5K2 FAM47E PACRGL HTRA4 AP002962.1 CES3 IGFL4 DDHD1 UTS2B CT476828.20 CCDC90B MORC4 SLC38A9 CAPS2 NXNL2 RP5-1000K24.2
GYG2P1 SPINK9 SCD5 SPP2 USP33 ZKSCAN3 SHISA9 SLC22A25 CCDC144A SLCO1A2 RP11-402K9.1 SERPINA10 ADAM32 EPB41L4A STARD8 REV3L CA5A STK3 TTC7B RP11-47I22.4 ZNF780A HINFP SPATA6L ZNF506 RP11-9J18.1
TCAF2 HTN3 UGT8 TTC34 CACNB4 RP11-526A4.1 TOGARAM2 RP11-74M13.4 RP1L1 CT476828.21 CT476828.5 ASTN2 ANKRD20A3P GTF2IP13 NFX1 SHPRH ROCK1P1 DUX4L19 COL28A1 TEX9 ZNF280D SKINT1L PCSK5 CHP2 DYNAP
ANKRD20A8P DNM1P51 CTD-2554C21.2 REDIC1 KIR3DX1 CFAP92 DUX4L26 RP11-432M8.5 RAD51D FOXD4L5 HLA-L TYRO3 AKR1B15 USP6 GOLGA8F CATSPER2 AC009299.4 RILPL1 AC008565.1 SFT2D2 PDE12 KCNC4 PATE4 GK5 PKD1L2
TPH2 USP17L11 TECRL KLF8 TRIM73 PUS7L AC008132.13 ANKLE1 ZNF891 KIAA2012 AC073333.1 ZNF667 RILPL2 HNRNPA1P54 SLC9A4 SZT2 GSTM2 SFXN2 TBC1D29P ADH4 XKR4 AL136097.1 GRAMD4P3 PGBD2 DELEC1
SLC14A2 TBCK GABRG3 PDE6A ALPK1 OPRM1 FAM153B TTL CEP43 ABHD12B SSBP2 TIGD1 NOS2P3 ZNF429 GALR1 KCNV1 HHLA1 USH2A GOLGA8R ZDHHC15 ZNF705G KCNE4 CCDC144BP OPRD1 NAV3
LRRC57 MMS22L ACSM2B RP11-15J10.8 ZNF37A GRIN2B SOD2 ZNF556 TSSC2 RP5-1063M23.3 CNKSR3 UGGT2 FAM90A24 ZNF480 CDH8 NOS1 CHST12 SLC22A20P KATNAL2 PEX26 FAM227A SCAND2P IGHVII-30-43 C12orf60 ZBTB8B
